Organism: Homo sapiens
Source: Human Phenotype Ontology gene annotations

Genes with this phenotype in their diseases (7):
- ITPR1 (inositol 1,4,5-trisphosphate receptor type 1): aniridia-cerebellar ataxia-intellectual disability syndrome (OMIM:206700, 1/1)
- MYMK (myomaker, myoblast fusion factor): Carey-Fineman-Ziter syndrome (ORPHA:1358, occasional)
- MYMX (myomixer, myoblast fusion factor): Carey-Fineman-Ziter syndrome (ORPHA:1358, occasional)
- PLXND1 (plexin D1): Moebius syndrome (ORPHA:570, frequent)
- REV3L (REV3 like, DNA directed polymerase zeta catalytic subunit): Moebius syndrome (ORPHA:570, frequent)
- TBX3 (T-box transcription factor 3): Ulnar-mammary syndrome (ORPHA:3138, occasional)
- TBX5 (T-box transcription factor 5): Holt-Oram syndrome (OMIM:142900, 34/55)

Phenotype: Aplasia of the pectoralis major muscle
Absence of the pectoralis major muscle.
Identifier: HP:0009751
Synonyms: Absent pectoralis major muscle
Parent terms: is a Pectoral muscle hypoplasia/aplasia; is a Aplasia of the musculature
